Organism: Danio rerio
Source: Gene Ontology annotations
Aspect: molecular function
Evidence codes: IBA biological aspect of ancestor; IEA electronic annotation

Genes annotated directly (3):
- fkbp10a (FKBP prolyl isomerase 10a): enables, IEA; IBA
- ptpa (protein phosphatase 2 phosphatase activator): enables, IEA; IBA
- fkbp4 (FKBP prolyl isomerase 4): enables, IEA; IBA

Genes annotated directly: enables, IEA (14):
- aipl1 (AIP like 1 HSP90 co-chaperone)
- cwc27 (CWC27 spliceosome associated cyclophilin)
- fkbp15a (FKBP prolyl isomerase family member 15a)
- fkbp15b (FKBP prolyl isomerase family member 15b)
- fkbp16 (FKBP prolyl isomerase 16)
- fkbp5 (FKBP prolyl isomerase 5)
- fkbp7 (FKBP prolyl isomerase 7)
- nktr (natural killer cell triggering receptor)
- pin4 (protein (peptidylprolyl cis/trans isomerase) NIMA-interacting, 4 (parvulin))
- ppiaa (peptidylprolyl isomerase Aa (cyclophilin A))
- ppic (peptidylprolyl isomerase C)
- ppifb (peptidylprolyl isomerase Fb)
- ppil4 (peptidylprolyl isomerase (cyclophilin)-like 4)
- ranbp2 (RAN binding protein 2)

GO term: peptidyl-prolyl cis-trans isomerase activity
Catalysis of the reaction: peptidyl-proline (omega=180) = peptidyl-proline (omega=0).
Identifier: GO:0003755
Synonyms: cis-trans proline isomerase activity
Parent terms: is a cis-trans isomerase activity; is a catalytic activity, acting on a protein
